Organism: Homo sapiens
Source: Enrichr library PFOCR Pathways 2023
Set type: genes read from a pathway figure of a published paper
Resource: https://pfocr.wikipathways.org/

Genes (18):
C2, C3, C4A, C4B, C5, C6, C7, C9, CD46, CD55, CD55B, CR1, MASP1, MASP2, MBP, SERPING1, TCN1, VTN

Gene list: PMC3641842 F1
Study: PMC3641842
